# L-amino acid transmembrane transporter activity

Organism: Homo sapiens
Source: miEAA, miRPathDB GO Molecular function mature

microRNAs (2):
- hsa-miR-320d
- hsa-miR-6835-3p
